parastremmatic dwarfism
Homo sapiens, Alliance of Genome Resources disease annotations

An osteochondrodysplasia characterized by severe dwarfism, kyphoscoliosis, stiffness of large joints and bowing and twisting of lower limbs that has material basis in heterozygous mutation in the TRPV4 gene on chromosome 12q24.11.

Identifier: DOID:0111539
Synonyms: parastremmatic dysplasia
Parent terms: is a autosomal dominant disease; is a scoliosis; is a intellectual disability; is a osteochondrodysplasia; is a kyphosis; is a Dwarfism
Evidence codes: IAGP association of genotype and phenotype

Associated genes (1):
- TRPV4 (transient receptor potential cation channel subfamily V member 4): implicated, IAGP
